Gene list: cyclic nucleotide metabolic process (GO:0009187)
Species: Caenorhabditis elegans
Database: WormEnrichr library GO Biological Process AutoRIF Predicted zscore
Set type: genes predicted for the term from their co-expression with genes already linked to it

Genes (200):
abts-3, acy-1, acy-2, aex-3, amt-3, apt-9, arcp-1, arrd-6, avr-14, bug-1, C03H5.6, C26D10.6, C34B4.3, cab-1, cah-2, cah-6, cal-4, ccb-1, cdka-1, cest-19, cha-1, che-12, cho-1, ckk-1, ckr-2,
clh-2, clip-1, cmk-1, cpna-5, daf-37, dgk-1, dgk-3, dgk-5, DH11.5, dmsr-1, dmsr-8, dop-1, dop-2, dop-5, eat-4, egl-2, egl-21, egl-8, exp-2, F10E7.9, F19C6.3, F20D6.8, F21D12.3, F28E10.1, F32B5.7,
F54G2.1, F57C7.4, flp-1, flp-9, frm-3, frm-8, frpr-9, gar-1, gar-2, gbb-1, gbb-2, glb-24, glb-25, glc-3, glr-1, glr-5, gpa-7, gpcp-1, gpr-158, H01G02.3, H10E21.5, ida-1, ilcr-1, inx-1, jip-1,
jnk-1, jph-1, K02F2.5, K05F1.6, K09E4.4, kcnl-1, kcnl-2, kcnl-3, kin-1, kin-29, kvs-1, kvs-3, lev-10, lgc-38, lgc-39, lgc-56, lgc-58, lge-1, lim-9, lron-5, madd-4, marc-5, mec-1, mec-18, mfsd-6,
mgl-3, mpz-1, nca-2, ncx-4, nep-11, nep-21, nep-26, nhr-1, nlp-14, nlp-8, nlp-99, npr-16, npr-18, npr-2, npr-29, npr-3, npr-7, nrsn-1, nrx-1, nssp-70, olrn-1, pde-1, pde-4, pdf-1, pdfr-1,
pghm-1, pitp-1, plc-1, pll-1, prhg-1, ptl-1, qui-1, R13H7.2, rab-3, rbf-1, rga-6, rgs-6, rhgf-1, rimb-1, rpy-1, sad-1, sbt-1, scd-2, seb-3, shk-1, shl-1, shw-1, sipa-1, slo-1, slo-2,
snn-1, snt-1, snt-4, sol-1, sphr-1, srsy-2, ssr-2, sto-2, sue-1, sul-2, syd-1, T12A7.2, T13H5.1, T28D6.5, tag-180, tbc-16, tbc-8, tmc-1, tmem-132, tom-1, tpa-1, trk-1, twk-17, twk-43, tyra-3,
ubc-17, unc-1, unc-10, unc-103, unc-104, unc-13, unc-14, unc-18, unc-2, unc-25, unc-36, unc-41, unc-43, unc-58, unc-7, unc-77, unc-79, unc-80, unc-9, VM106R.1, W05H12.1, Y106G6G.2, Y73F8A.5, ZC581.9, ZK265.7
